Organism: Homo sapiens
Source: Enrichr library DisGeNET
Set type: genes associated with a disease
Resource: https://www.disgenet.org

Genes (15):
- APC (APC regulator of Wnt signaling pathway)
- BMPR1A (bone morphogenetic protein receptor type 1A)
- CDKN1A (cyclin dependent kinase inhibitor 1A)
- CDKN3 (cyclin dependent kinase inhibitor 3)
- CDX2 (caudal type homeobox 2)
- DICER1 (dicer 1, ribonuclease III)
- ELAVL1 (ELAV like RNA binding protein 1)
- MT-CO2 (mitochondrially encoded cytochrome c oxidase II)
- MUC5AC (mucin 5AC, oligomeric mucus/gel-forming)
- ODC1 (ornithine decarboxylase 1)
- PTEN (phosphatase and tensin homolog)
- PTGS2 (prostaglandin-endoperoxide synthase 2)
- SLC12A9 (solute carrier family 12 member 9)
- SMAD4 (SMAD family member 4)
- TP53 (tumor protein p53)

Set: Juvenile polyp
